Gene class: Colon - T-cells (cell type enriched in tissue)
Species: Homo sapiens
Database: Human Protein Atlas

Genes (107):
- ACAP1 (ArfGAP with coiled-coil, ankyrin repeat and PH domains 1)
- ADGRG5 (adhesion G protein-coupled receptor G5)
- AKNA (AT-hook transcription factor)
- ARHGAP45 (Rho GTPase activating protein 45)
- BCL11B (BCL11 transcription factor B)
- CARD11 (caspase recruitment domain family member 11)
- CARMIL2 (capping protein regulator and myosin 1 linker 2)
- CCDC88B (coiled-coil and HOOK domain protein 88B)
- CCDC88C (coiled-coil and HOOK domain protein 88C)
- CCL5 (C-C motif chemokine ligand 5)
- CD2 (CD2 molecule)
- CD226 (CD226 molecule)
- CD244 (CD244 molecule)
- CD247 (CD247 molecule)
- CD28 (CD28 molecule)
- CD3D (CD3 delta subunit of T-cell receptor complex)
- CD3E (CD3 epsilon subunit of T-cell receptor complex)
- CD3G (CD3 gamma subunit of T-cell receptor complex)
- CD40LG (CD40 ligand)
- CD5 (CD5 molecule)
- CD6 (CD6 molecule)
- CD8A (CD8 subunit alpha)
- CD8B (CD8 subunit beta)
- CD96 (CD96 molecule)
- CRTAM (cytotoxic and regulatory T cell molecule)
- CTSW (cathepsin W)
- CXCR4 (C-X-C motif chemokine receptor 4)
- DEF6 (DEF6 guanine nucleotide exchange factor)
- DENND1C (DENN domain containing 1C)
- DTHD1 (death domain containing 1)
- DUSP2 (dual specificity phosphatase 2)
- EOMES (eomesodermin)
- FCHO1 (FCH and mu domain containing endocytic adaptor 1)
- FCRL6 (Fc receptor like 6)
- GBP5 (guanylate binding protein 5)
- GFI1 (growth factor independent 1 transcriptional repressor)
- GPR174 (G protein-coupled receptor 174)
- GZMA (granzyme A)
- GZMB (granzyme B)
- GZMH (granzyme H)
- GZMK (granzyme K)
- GZMM (granzyme M)
- ICOS (inducible T cell costimulator)
- IKZF3 (IKAROS family zinc finger 3)
- IL2RB (interleukin 2 receptor subunit beta)
- IL2RG (interleukin 2 receptor subunit gamma)
- IL7R (interleukin 7 receptor)
- ITGAL (integrin subunit alpha L)
- ITGB7 (integrin subunit beta 7)
- ITK (IL2 inducible T cell kinase)
- JAML (junction adhesion molecule like)
- KCNA3 (potassium voltage-gated channel subfamily A member 3)
- KIF21B (kinesin family member 21B)
- KLRB1 (killer cell lectin like receptor B1)
- KLRC4 (killer cell lectin like receptor C4)
- KLRK1 (killer cell lectin like receptor K1)
- LCK (LCK proto-oncogene, Src family tyrosine kinase)
- LPAR2 (lysophosphatidic acid receptor 2)
- LTB (lymphotoxin beta)
- LY9 (lymphocyte antigen 9)
- MAP4K1 (mitogen-activated protein kinase kinase kinase kinase 1)
- NCR3 (natural cytotoxicity triggering receptor 3)
- NKG7 (natural killer cell granule protein 7)
- OXNAD1 (oxidoreductase NAD binding domain containing 1)
- P2RY10 (P2Y receptor family member 10)
- PARP15 (poly(ADP-ribose) polymerase family member 15)
- PATL2 (PAT1 homolog 2)
- PDCD1 (programmed cell death 1)
- PLCB2 (phospholipase C beta 2)
- PRDM1 (PR/SET domain 1)
- PRF1 (perforin 1)
- PSD4 (pleckstrin and Sec7 domain containing 4)
- PYHIN1 (pyrin and HIN domain family member 1)
- RASAL3 (RAS protein activator like 3)
- RASGRP1 (RAS guanyl releasing protein 1)
- RCSD1 (RCSD domain containing 1)
- SAMD3 (sterile alpha motif domain containing 3)
- SCML4 (Scm polycomb group protein like 4)
- SEMA4D (semaphorin 4D)
- SH2D1A (SH2 domain containing 1A)
- SIRPG (signal regulatory protein gamma)
- SIT1 (signaling threshold regulating transmembrane adaptor 1)
- SLA2 (Src like adaptor 2)
- SLAMF6 (SLAM family member 6)
- SLFN12L (schlafen family member 12 like)
- SP140 (SP140 nuclear body protein)
- SYTL1 (synaptotagmin like 1)
- TAGAP (T cell activation RhoGTPase activating protein)
- TBC1D10C (TBC1 domain family member 10C)
- TBX21 (T-box transcription factor 21)
- THEMIS (thymocyte selection associated)
- TIGIT (T cell immunoreceptor with Ig and ITIM domains)
- TMC8 (transmembrane channel like 8)
- TRAC (T cell receptor alpha constant)
- TRBC1 (T cell receptor beta constant 1)
- TRBC2 (T cell receptor beta constant 2)
- TRBV18 (T cell receptor beta variable 18)
- TRBV20-1 (T cell receptor beta variable 20-1)
- TRBV5-1 (T cell receptor beta variable 5-1)
- TRBV7-2 (T cell receptor beta variable 7-2)
- TRGC1 (T cell receptor gamma constant 1)
- TRGC2 (T cell receptor gamma constant 2)
- UBASH3A (ubiquitin associated and SH3 domain containing A)
- XCL2 (X-C motif chemokine ligand 2)
- ZAP70 (zeta chain of T cell receptor associated protein kinase 70)
- ZBP1 (Z-DNA binding protein 1)
- ZNF831 (zinc finger protein 831)
